# histidine phosphotransfer kinase activity

Organism: Schizosaccharomyces pombe
Source: Gene Ontology annotations
Aspect: molecular function
Evidence codes: IBA biological aspect of ancestor; IDA direct assay; IEA electronic annotation; IMP mutant phenotype

Serves as a phospho-His intermediate enabling the transfer of phospho group between a hybrid kinase and a response regulator.

Genes annotated directly (1):
- mpr1 (histidine-containing response regulator phosphotransferase Mpr1): enables, IMP (happens during cellular response to oxidative stress; has input mcs4; part of positive regulation of p38MAPK cascade) PMID:10749922; IDA (has input mcs4) PMID:10940030; IDA (happens during cellular response to oxidative stress; has input mcs4) PMID:17559414; IEA; 1 more

Identifier: GO:0009927
Parent terms: is a protein kinase activity; is a molecular transducer activity
